GO term: tRNA decay
Species: Rattus norvegicus
Database: Gene Ontology annotations
Description: The chemical reactions and pathways resulting in the breakdown of tRNA, transfer RNA, a class of relatively small RNA molecules responsible for mediating the insertion of amino acids into the sequence of nascent polypeptide chains during protein synthesis.
Identifier: GO:0016078
Synonyms: tRNA breakdown; tRNA catabolic process; tRNA catabolism; tRNA degradation
Parent terms: is a tRNA metabolic process; is a RNA catabolic process
Child terms with annotated genes: tRNA surveillance (7)
Aspect: biological process
Evidence codes: IDA direct assay; IEA electronic annotation; ISO sequence orthology

Genes annotated directly (2):
- Pop1 (POP1 ribonuclease P/MRP subunit): involved in, IEA; ISO
- Slfn9 (schlafen family member 9): involved in, IDA PMID:29563550

Further genes annotated to more specific terms (7):
- Exosc10 (exosome component 10)
- Exosc2 (exosome component 2)
- Exosc3 (exosome component 3)
- Exosc8 (exosome component 8)
- Exosc9 (exosome component 9)
- Trnt1 (tRNA nucleotidyl transferase 1)
- Zcchc7 (zinc finger CCHC-type containing 7)
